lymph vessel development
Homo sapiens, Gene Ontology annotations

The process whose specific outcome is the progression of a lymph vessel over time, from its formation to the mature structure.

Identifier: GO:0001945
Parent terms: is a animal gross anatomical part developmental process; part of vasculature development
Child terms with annotated genes: lymph vessel morphogenesis (14); lymphatic endothelial cell differentiation (9)
Aspect: biological process
Evidence codes: IEA electronic annotation; ISS sequence or structural similarity

Genes annotated directly (5):
- SYK (spleen associated tyrosine kinase): involved in, ISS; IEA
- NR2F2 (nuclear receptor subfamily 2 group F member 2): involved in, IEA
- FLT4 (fms related receptor tyrosine kinase 4): involved in, ISS; IEA
- TBX1 (T-box transcription factor 1): involved in, ISS
- NPR2 (natriuretic peptide receptor 2): involved in, IEA

Further genes annotated to more specific terms (14):
PROX2 PDPN CCBE1 FOXC2 SVEP1 PTPN14 ACVR2B PROX1 TIE1 SOX18 BMPR2 LGALS8 ACVRL1 VEGFA
